Organism: Homo sapiens
Source: Rat Genome Database disease ontology annotations
Evidence codes: IAGP association of genotype and phenotype

Genes annotated directly (1):
- ATP11C (ATPase phospholipid transporting 11C (ATP11C blood group)): IAGP from ClinVar; IAGP from OMIM; IAGP from ClinVar PMID:25741868; 1 more

Disease: X-linked congenital hemolytic anemia
A congenital hemolytic anemia characterized by mild congenital hemolytic anemia without morphologic red cell abnormalities that has material basis in hemizygous mutation in the ATP11C gene on chromosome Xq27.1.
Identifier: DOID:0111846
Synonyms: ATP11C-RELATED CONDITION; HACXL
Parent terms: is a X-linked recessive disease; is a congenital hemolytic anemia
